Compounds and their targets, Probes & Drugs
Organism: Homo sapiens

PD005603: ESR1 (biochemical pActivity 4.51); ESR2 (biochemical pActivity 4.5); CYP51 (biochemical pActivity 4.55)
PD180154: ESR1 (biochemical pActivity 4.54); ESR2 (biochemical pActivity 4.54)
TUPICHINOL C: ESR1 (biochemical pActivity 4.58); ESR2 (biochemical pActivity 4.83)
PD182869: ESR1 (biochemical pActivity 4.65; cellular pActivity 4.89); ESR2 (biochemical pActivity 4.5)
Emodin-8-glucoside: ESR1 (biochemical pActivity 4.97); ESR2 (biochemical pActivity 4.48)
EN171: ESR1 (biochemical pActivity 5.05)
WAY-320705: ESR1 (biochemical pActivity 5.08)
PD182898: ESR1 (biochemical pActivity 5.0; cellular pActivity 5.14)
PD085397: ESR1 (biochemical pActivity 5.14); KDR (biochemical pActivity 7.0)
PD187084: ESR1 (biochemical pActivity 5.24; cellular pActivity 5.62)
PD125678: ESR1 (biochemical pActivity 5.28); ESR2 (biochemical pActivity 6.06)
PD183336: ESR1 (biochemical pActivity 5.28); ESR2 (biochemical pActivity 6.06)
PD193842: ESR1 (biochemical pActivity 5.32); ESRRG (inhibitor; covalent)
PD180149: ESR1 (biochemical pActivity 5.39; cellular pActivity 5.08)
PD180001: ESR1 (biochemical pActivity 5.42); ESR2 (biochemical pActivity 6.28)
ESTRADIOL MUSTARD: ESR1 (biochemical pActivity 5.52)
WR-1065: ESR1 (biochemical pActivity 5.55)
PD182476: ESR1 (biochemical pActivity 5.56); ESR2 (biochemical pActivity 6.8)
PD182603: ESR1 (biochemical pActivity 5.57)
PD179942: ESR1 (biochemical pActivity 5.59); ESR2 (biochemical pActivity 7.23)
PD179838: ESR1 (biochemical pActivity 5.8); ESR2 (biochemical pActivity 7.18)
PD182719: ESR1 (biochemical pActivity 5.84); ESR2 (biochemical pActivity 6.69)
Estrogen receptor modulator 1: ESR1 (biochemical pActivity 5.85; cellular pActivity 7.3); ESR2 (biochemical pActivity 7.79; cellular pActivity 7.88)
PD183003: ESR1 (biochemical pActivity 5.87); ESR2 (biochemical pActivity 6.43)
PD179945: ESR1 (biochemical pActivity 5.89); ESR2 (biochemical pActivity 6.63)
WAY-169916: ESR1 (biochemical pActivity 5.89; cellular pActivity 7.03); ESR2 (inhibitor; biochemical pActivity 6.97)
PD179950: ESR1 (biochemical pActivity 5.91); ESR2 (biochemical pActivity 7.32)
PD179940: ESR1 (biochemical pActivity 5.92); ESR2 (biochemical pActivity 7.09)
PD181951: ESR1 (biochemical pActivity 5.92); ESR2 (biochemical pActivity 7.62)
PD182504: ESR1 (biochemical pActivity 5.94); ESR2 (biochemical pActivity 7.06)
BPF: ESR1 (biochemical pActivity 5.94; cellular pActivity 6.04); ESR2 (biochemical pActivity 5.72)
PD248996: ESR1 (biochemical pActivity 5.96); ESR2 (biochemical pActivity 5.96)
PD182743: ESR1 (biochemical pActivity 6.05); ESR2 (biochemical pActivity 6.94)
PD179946: ESR1 (biochemical pActivity 6.11); ESR2 (biochemical pActivity 8.85)
PD183071: ESR1 (biochemical pActivity 6.14); ESR2 (biochemical pActivity 7.89)
PD182745: ESR1 (biochemical pActivity 6.15); ESR2 (biochemical pActivity 6.7)
PD181144: ESR1 (biochemical pActivity 6.18); ESR2 (biochemical pActivity 7.34)
IDRONOXIL: ESR1 (biochemical pActivity 6.18); SPHK1 (modulator); XIAP (modulator)
PD182287: ESR1 (biochemical pActivity 6.2); ESR2 (biochemical pActivity 6.61)
PD182528: ESR1 (biochemical pActivity 6.2); ESR2 (biochemical pActivity 7.52)
